Kinase: FLT4 (fms related receptor tyrosine kinase 4)
Organism: Homo sapiens
Source: KEA3, HIPPIE library
Content: binding partners from HIPPIE

Interacting proteins (53):
ATF7IP, CHRM3, CRK, DUSP19, EEF1A2, EGF, EPN1, FGF2, FLT4, FN1, GRB2, HGF, HSP90AA1, HSP90AB1, IKBKG, ITGA5, ITGB1, KDR, LGALS3, LGALS8, LIPH, LRRK1, MAP2K4, MAS1, NEDD4,
NPY2R, PCDHGB1, PDGFA, PDGFB, PDGFC, PDGFD, PIK3CA, PIK3CB, PIK3CD, PIK3CG, PIK3R1, PIK3R2, PIK3R3, PKM, PLVAP, PTGER3, PTK2, PTPN11, SHC1, SHC2, SHC3, SOS1, TNF, VEGFA, VEGFB,
VEGFC, VEGFD, VSIG4
